Organism: Homo sapiens
Source: miEAA, miRWalk GO mature

microRNAs (11):
- hsa-miR-125b-5p
- hsa-let-7b-5p
- hsa-miR-98-5p
- hsa-miR-26b-5p
- hsa-miR-124-3p
- hsa-miR-30a-5p
- hsa-miR-1296-5p
- hsa-miR-877-3p
- hsa-miR-16-5p
- hsa-miR-155-5p
- hsa-miR-375-3p

microRNA set: GO0045039 protein import into mitochondrial inner membrane
